Disease: Hemochromatosis
Species: Homo sapiens
Database: DisGeNET, all sources
UMLS: C0018995
Class: Disease or Syndrome

Score 0.3 or more (12):
HFE, TFR2, SLC40A1, HAMP, HJV, BMP6, SLC11A2, TNF, CP, HP, BMP2, AKR1D1

Score 0.1 to 0.3 (6):
- B2M (beta-2-microglobulin)
- ALAD (aminolevulinate dehydratase)
- HMOX1 (heme oxygenase 1)
- HLA-A (major histocompatibility complex, class I, A)
- HLA-H (major histocompatibility complex, class I, H (pseudogene))
- TFRC (transferrin receptor)

Score below 0.1, mostly text-mined (75):
- FTL (ferritin light chain)
- CYBRD1 (cytochrome b reductase 1)
- HLA-B (major histocompatibility complex, class I, B)
- TMPRSS6 (transmembrane serine protease 6)
- APOE (apolipoprotein E)
- TF (transferrin)
- UBE2D1 (ubiquitin conjugating enzyme E2 D1)
- ACO1 (aconitase 1)
- COX8A (cytochrome c oxidase subunit 8A)
- EPO (erythropoietin)
- F5 (coagulation factor V)
- FTH1 (ferritin heavy chain 1)
- MMP2 (matrix metallopeptidase 2)
- TIMP1 (TIMP metallopeptidase inhibitor 1)
- TLR4 (toll like receptor 4)
- GNPAT (glyceronephosphate O-acyltransferase)
- HEPH (hephaestin)
- SUCNR1 (succinate receptor 1)
- ALAS2 (5'-aminolevulinate synthase 2)
- ALB (albumin)
- ALDH2 (aldehyde dehydrogenase 2 family member)
- BMAL1 (basic helix-loop-helix ARNT like 1)
- CALR (calreticulin)
- CD68 (CD68 molecule)
- CELP (carboxyl ester lipase pseudogene)
- CFTR (CF transmembrane conductance regulator)
- CTNNB1 (catenin beta 1)
- CYLD (CYLD lysine 63 deubiquitinase)
- ELANE (elastase, neutrophil expressed)
- FOXC2 (forkhead box C2)
- FXN (frataxin)
- GAST (gastrin)
- GABPA (GA binding protein transcription factor subunit alpha)
- GAPDH (glyceraldehyde-3-phosphate dehydrogenase)
- GNRH1 (gonadotropin releasing hormone 1)
- GPT (glutamic--pyruvic transaminase)
- GSTP1 (glutathione S-transferase pi 1)
- HLA-F (major histocompatibility complex, class I, F)
- IFNG (interferon gamma)
- IGFALS (insulin like growth factor binding protein acid labile subunit)
- IGHG3 (immunoglobulin heavy constant gamma 3 (G3m marker))
- IL6 (interleukin 6)
- IL10 (interleukin 10)
- IREB2 (iron responsive element binding protein 2)
- SMAD1 (SMAD family member 1)
- SMAD7 (SMAD family member 7)
- MDM2 (MDM2 proto-oncogene)
- MMP3 (matrix metallopeptidase 3)
- MPO (myeloperoxidase)
- NFE2L2 (NFE2 like bZIP transcription factor 2)
- NMBR (neuromedin B receptor)
- PGF (placental growth factor)
- SERPINA1 (serpin family A member 1)
- UBL3 (ubiquitin like 3)
- S100A9 (S100 calcium binding protein A9)
- CCL2 (C-C motif chemokine ligand 2)
- SHBG (sex hormone binding globulin)
- SOD1 (superoxide dismutase 1)
- SOD2 (superoxide dismutase 2)
- PPP1R11 (protein phosphatase 1 regulatory inhibitor subunit 11)
- TP53 (tumor protein p53)
- UROD (uroporphyrinogen decarboxylase)
- ZKSCAN8 (zinc finger with KRAB and SCAN domains 8)
- PCSK7 (proprotein convertase subtilisin/kexin type 7)
- ADIPOQ (adiponectin, C1Q and collagen domain containing)
- GDF15 (growth differentiation factor 15)
- PIEZO1 (piezo type mechanosensitive ion channel component 1 (Er blood group))
- TRIM31 (tripartite motif containing 31)
- NUP42 (nucleoporin 42)
- TNMD (tenomodulin)
- SLC46A1 (solute carrier family 46 member 1)
- BTBD9 (BTB domain containing 9)
- MCIDAS (multiciliate differentiation and DNA synthesis associated cell cycle protein)
- LINC01194 (long independently transcribed non-coding RNA 1194)
- MFT2 (Trichoepithelioma, multiple familial, 2)
